Organism: Homo sapiens
Source: miEAA, NPInter mature

microRNAs (14):
- hsa-miR-1205
- hsa-miR-135a-5p
- hsa-miR-135b-3p
- hsa-miR-18a-3p
- hsa-miR-29b-2-5p
- hsa-miR-339-3p
- hsa-miR-4268
- hsa-miR-4286
- hsa-miR-4290
- hsa-miR-622
- hsa-miR-623
- hsa-miR-642a-5p
- hsa-miR-888-3p
- hsa-miR-942-5p

microRNA set: SLC25A11
